Transcription factor: Zfp36 (zinc finger protein 36)
Species: Mus musculus
Database: TFLink, small-scale evidence

Targets (2):
- Il2 (interleukin 2): inferred by curator [TRRUST]; PMID 15634918, 29087512
- Nfkb1 (nuclear factor of kappa light polypeptide gene enhancer in B cells 1, p105): inferred by curator [TRRUST]; PMID 29087512, 19654331
